Set: factorinduced
Species: Homo sapiens
Database: Harmonizome dataset GeneRIF Biological Term Annotations
Set type: biological term
Association: gene-biological term associations from literature-supported statements describing functions of genes
Measurement: association by literature curation

Genes (117):
ACLY, AGAP1, AGTR2, AKR1B1, ARF6, ARHGEF7, AXIN1, BEX3, CCND3, CD82, CDH1, CFLAR, CHRNA1, CHUK, CMA1, CTNNB1, CXCL8, DDX5, DLL4, DOK1, EGF, EGFR, EPHA2, ERBB2, ESR1,
ETS1, EZR, F10, F11, F11R, F2, F2RL1, F2RL2, F2RL3, F3, F7, FAM110C, FES, FGF2, FGFR1, FOXM1, GAB1, GBP1, GBP5, GIT1, GRB2, GSK3B, HDAC2, HDAC6, HGF,
HIF1A, HPSE, HRAS, HRH4, HSD3B2, HSPB2, IGF1, IKBKG, IQSEC1, ITGA2B, ITGB3, JAK2, JUN, KIT, KITLG, KRAS, LTC4S, MAP2K1, MAP3K7, MAPK1, MAPK14, MAPT, MET, MIR16-1, MMP13,
MMP9, NEWENTRY, NFATC1, NFKB1, NGF, NOS3, NOX5, NR0B2, NR4A3, NRAS, PAK1, PAX6, PLA2G4A, PLAUR, PLCG1, PLD1, PRKAA1, PRKD1, PTAFR, PTGS2, PTK2, PTPN11, RAC1, RACK1, SERPINA4,
SERPINF1, SGPP1, SOCS3, SQSTM1, STAT3, TEC, TEK, TFPI, TIMP3, TJP2, TNF, TNFAIP6, TRAF6, VEGFA, WARS1, WASF2, WNK2
